Organism: Homo sapiens
Source: Enrichr library Rare Diseases GeneRIF Gene Lists
Set type: genes associated with a disease
Resource: https://www.ncbi.nlm.nih.gov/gene/about-generif

Genes (105):
ACE, ADIPOQ, ADRA2A, AGRP, AIP, ALB, ALPP, ARMC5, AUTS2, BMP4, CCN5, CCND1, CD63, CDH1, CDKN2A, COL5A1, CSF3, CTNNB1, CXCL8, CYP11B1, CYP11B2, CYP17A1, CYP19A1, DIO1, DIO2,
DRD2, DUSP2, E2F1, EDNRA, EGFR, ESR1, ESR2, EZH2, FAS, FGF19, FGF21, GH1, GHRL, GHSR, GIP, GIPR, GNAS, GNB3, HDAC2, HK1, HK2, HK3, HMGA2, HSD11B1, HSD11B2,
HSD3B2, HTR4, IGF1R, IGFBP6, IKZF1, IL18, IL1RN, IL6, INS, KCNJ5, KLK3, KRT20, LEP, LHCGR, LIF, MC2R, MC4R, MIR379, MKI67, MMP9, NCOR2, NDRG2, NKX2-2, NOG, NR1I2,
NR3C1, PCSK1, PCSK2, PDE11A, PDE8B, PGR, PLG, POMC, PRKACA, PRKAR1A, PRKAR2B, PTHLH, PTTG1, PTX3, SCG5, SELP, SERPINA1, SLC2A1, SOD1, SOD2, SOST, SRD5A3, SSTR2, SSTR5, TFPI,
TNFSF11, TSC22D3, TXNIP, USP8, VWF

Set: Cushing's syndrome
